Organism: Gallus gallus
Source: miEAA, KEGG mature

microRNAs (2):
- gga-miR-17-5p
- gga-miR-302b-3p

microRNA set: Glycolysis / Gluconeogenesis
